Transcription factor: ztf-2 (Zinc finger protein ztf-2) (part 1 of 4)
Species: Caenorhabditis elegans
Database: TF2DNA, genes with a predicted binding site upstream

Predicted targets (11232):
21ur-10290, 21ur-11407, 21ur-11429, 21ur-12313, 21ur-12337, 21ur-12634, 21ur-14258, 21ur-14437, 21ur-14670, 21ur-14777, 21ur-14916, 21ur-14945, 21ur-15312, 21ur-15405, 21ur-15639, 21ur-181, 21ur-9334, 2L52.1, 2RSSE.2, 6R55.2, aagr-1, aagr-2, aak-2, aakb-2, aakg-2,
aakg-3, aakg-4, aakg-5, aap-1, aars-2, aass-1, aat-2, aat-3, aat-5, aat-7, aat-9, aatf-1, abce-1, abcf-3, abch-1, abcx-1, abf-2, abf-3, abf-5, abf-6, abhd-12, abhd-14, abhd-5.2, abi-1, abl-1,
abt-4, abt-6, abts-1, abts-2, abts-3, abu-1, abu-10, abu-11, abu-12, abu-13, abu-14, abu-2, abu-3, abu-4, abu-5, abu-9, AC3.5, AC7.3, AC8.11, AC8.4, acaa-2, acbp-3, acbp-5, acbp-8, acc-1,
acc-3, acc-4, acd-1, acd-2, acd-3, acd-4, acd-5, acdh-1, acdh-11, acdh-12, acdh-13, acdh-2, acdh-5, acdh-6, acdh-7, acdh-9, acds-10, ace-1, ace-3, acl-1, acl-11, acl-12, acl-3, acl-4, acl-6,
acl-7, acl-8, acl-9, acly-1, acly-2, acn-1, aco-2, acox-1.2, acox-1.4, acox-1.5, acox-1.6, acp-3, acp-4, acp-5, acp-6, acp-7, acr-14, acr-16, acr-17, acr-19, acr-20, acr-23, acr-24, acr-25, acr-3,
acr-5, acr-6, acr-8, acr-9, acs-11, acs-12, acs-13, acs-14, acs-15, acs-18, acs-19, acs-20, acs-21, acs-22, acs-24, acs-25, acs-3, acs-5, acs-6, acsd-1, act-1, act-3, act-4, actl-1, acy-2,
ada-2, adbp-1, adbp-2, add-1, add-2, adh-1, adh-5, adk-1, adr-2, ads-1, adt-2, aex-5, aexr-2, agef-1, agl-1, agmo-1, agr-1, agt-1, agt-2, agxt-1, AH10.2, AH10.3, AH6.17, AH9.3, ahcy-1,
aho-3, ahr-1, ahsa-1, ain-1, ain-2, ajm-1, akap-17A, akir-1, alg-1, alg-2, alg-3, alg-5, algn-1, algn-12, algn-14, algn-3, algn-8, algn-9, alh-12, alh-13, alh-2, alh-3, alh-4, alh-7, alh-8,
alh-9, alkb-1, alkb-7, aly-1, aly-3, aman-1, aman-2, amn-1, ampd-1, amph-1, amt-1, amt-2, amt-4, anc-1, angl-1, ani-1, anmt-3, anoh-2, anr-11, ant-1.1, ant-1.2, aos-1, apa-2, apb-1, apb-3,
apc-1, apc-11, apc-17, apd-3, apg-1, aph-2, apl-1, apm-1, apn-1, app-1, appg-2, aprt-1, aps-2, apt-9, aptf-1, apx-1, aqp-1, aqp-10, aqp-11, aqp-12, aqp-3, aqp-5, aqp-9, arc-1, arch-1,
arf-5, arf-6, arg-1, ari-1.3, ari-2, ark-1, arl-13, arl-5, arp-1, arp-6, arr-1, arrd-11, arrd-13, arrd-16, arrd-18, arrd-2, arrd-20, arrd-22, arrd-27, arrd-28, arrd-3, arrd-4, arrd-6, arrd-7, arrd-9,
arx-2, arx-3, arx-7, asah-2, asb-2, ascc-1, asd-1, asd-2, asic-1, asic-2, asm-1, asm-3, asna-1, asna-2, asns-1, asp-1, asp-12, asp-13, asp-14, asp-18, asp-2, asp-5, asp-6, asp-9, aspm-1,
asps-1, atad-3, ate-1, atf-4, atf-6, atfs-1, atg-16.1, atg-2, atg-4.1, atg-4.2, atg-5, atg-9, atgp-1, atgp-2, ath-1, athp-1, atl-1, atln-1, atln-2, atm-1, atp-2, atp-5, attf-6, ave-1, avr-14,
avr-15, axl-1, B0001.2, B0001.5, B0001.7, B0019.2, B0024.11, B0024.15, B0024.18, B0024.4, B0025.4, B0034.2, B0034.4, B0034.7, B0035.18, B0035.3, B0041.1, B0041.8, B0205.1, B0205.12, B0205.5, B0207.1, B0207.10, B0207.11, B0207.6,
B0207.7, B0207.9, B0212.3, B0222.1, B0222.11, B0222.5, B0228.1, B0228.7, B0238.13, B0238.9, B0244.10, B0244.15, B0244.4, B0244.5, B0244.7, B0244.9, B0250.18, B0250.8, B0252.5, B0261.6, B0261.9, B0272.4, B0273.1, B0280.17, B0280.2,
B0281.1, B0281.5, B0281.6, B0285.3, B0285.6, B0294.1, B0294.3, B0302.2, B0302.5, B0303.7, B0310.3, B0334.13, B0336.7, B0348.2, B0353.1, B0361.3, B0361.4, B0365.9, B0379.1, B0379.6, B0391.3, B0393.5, B0393.9, B0395.3, B0403.3,
B0403.6, B0410.1, B0416.10, B0416.2, B0416.3, B0416.4, B0416.7, B0432.10, B0432.6, B0432.8, B0432.9, B0454.5, B0454.6, B0457.4, B0457.6, B0495.7, B0495.9, B0507.1, B0507.15, B0507.2, B0507.3, B0507.5, B0507.6, B0507.8, B0507.9,
B0511.11, B0511.12, B0511.17, B0511.2, B0511.6, B0513.4, B0524.2, B0545.4, B0554.2, B0563.1, B0563.6, B0563.7, B0564.2, B0564.6, B0564.9, baf-1, bah-1, BAH-4, bar-1, bas-1, bath-1, bath-10, bath-2, bath-20, bath-23,
bath-24, bath-26, bath-28, bath-29, bath-31, bath-36, bath-44, bath-45, baz-2, bbln-1, bbs-1, bbs-5, bbs-8, bca-1, bca-2, bcat-1, bcc-1, bcf-1, bckd-1A, bcl-11, bcl-7, bcmo-2, BE10.1, BE10.3, bed-1,
ben-1, best-10, best-12, best-13, best-14, best-15, best-16, best-17, best-2, best-20, best-21, best-22, best-26, best-3, best-4, best-8, best-9, bgal-2, bgnt-1.2, bgnt-1.3, bgnt-1.6, bgnt-1.7, bicd-1, bir-2, bkip-1,
bli-3, bli-5, blos-4, blos-7, bltp-3B, bnc-1, bpl-1, bpnt-1, bra-2, brap-2, brd-1, bre-1, bre-2, bre-5, brf-1, brp-1, btb-1, btb-11, btb-15, btb-16, btb-19, btb-2, btb-21, btb-3, btb-5,
btb-6, btb-7, btb-9, btbd-10, btf-1, bub-3, bud-13, bus-10, bus-17, bus-24, bus-6, bus-8, byn-1, C01A2.1, C01A2.2, C01A2.4, C01A2.6, C01B10.3, C01B10.44, C01B10.7, C01B10.9, C01B4.8, C01B7.5, C01B9.1, C01C4.2,
C01C4.3, C01F1.5, C01F1.6, C01F6.14, C01G10.1, C01G10.10, C01G10.14, C01G10.15, C01G10.4, C01G10.5, C01G10.6, C01G10.7, C01G10.9, C01G12.13, C01G12.16, C01G12.9, C01G5.4, C01G5.5, C01G6.2, C01H6.4, C01H6.8, C02B10.6, C02B8.1, C02B8.12, C02B8.7,
C02D5.2, C02E7.10, C02E7.8, C02F12.5, C02F4.4, C02F4.5, C02F5.12, C02F5.13, C02F5.3, C03A3.1, C03A3.2, C03A3.3, C03B1.1, C03B1.10, C03B1.13, C03B1.14, C03B1.2, C03B1.7, C03B1.9, C03B8.3, C03C10.2, C03C10.9, C03C11.1, C03D6.1, C03E10.1,
C03E10.3, C03F11.2, C03F11.4, C03G5.14, C03G6.6, C03H12.1, C03H5.4, C03H5.7, C04A11.1, C04A11.5, C04A2.15, C04C3.14, C04C3.4, C04C3.6, C04C3.7, C04C3.9, C04E12.10, C04E12.2, C04E12.4, C04E12.5, C04E12.6, C04E6.5, C04E6.7, C04E7.1, C04E7.3,
C04E7.5, C04F12.12, C04F12.16, C04F12.8, C04F5.9, C04F6.7, C04G2.10, C04G6.11, C04G6.13, C04H4.1, C04H5.1, C04H5.7, C05A2.4, C05B5.1, C05B5.11, C05B5.12, C05B5.4, C05C10.2, C05C10.5, C05C10.7, C05C10.8, C05C12.1, C05C12.4, C05C12.5, C05C12.6,
C05C8.1, C05C8.5, C05C8.7, C05C9.2, C05C9.3, C05D11.1, C05D12.2, C05D12.3, C05D12.4, C05D12.5, C05D12.7, C05D2.8, C05D9.3, C05D9.4, C05E11.3, C05E11.6, C05E11.7, C05E4.12, C05E4.15, C05E4.7, C06A1.7, C06A12.3, C06A12.8, C06A5.12, C06A5.2,
C06A5.3, C06A6.2, C06A6.4, C06A6.7, C06A8.6, C06B3.1, C06B3.6, C06B8.11, C06B8.3, C06C6.1, C06C6.6, C06C6.7, C06C6.8, C06C6.9, C06E1.7, C06E1.9, C06E2.2, C06E2.9, C06E4.1, C06E4.2, C06E4.3, C06E7.2, C06E7.4, C06E7.88, C06E8.5,
C06G1.1, C06H5.12, C06H5.13, C06H5.14, C07A12.18, C07A4.2, C07A4.3, C07A9.10, C07A9.13, C07A9.5, C07B5.2, C07C7.1, C07D10.1, C07D10.5, C07E3.3, C07E3.4, C07E3.9, C07F11.2, C07G1.6, C07H4.1, C07H6.2, C07H6.9, C08A9.10, C08A9.3, C08B6.11,
C08B6.14, C08B6.6, C08E3.1, C08E3.13, C08E3.14, C08E3.15, C08E8.1, C08E8.11, C08E8.2, C08E8.4, C08E8.5, C08E8.6, C08E8.9, C08F1.6, C08F1.8, C08F11.13, C08F11.2, C08F11.3, C08F8.13, C08F8.15, C08F8.2, C08G5.3, C08G5.6, C08G5.7, C08G9.2,
C08H9.16, C09B7.2, C09B8.8, C09B9.7, C09B9.85, C09D4.1, C09D4.9, C09E7.10, C09E7.4, C09E7.5, C09E7.6, C09E7.8, C09E8.1, C09E8.4, C09E9.1, C09F12.3, C09F9.1, C09F9.2, C09G1.3, C09G1.4, C09G12.5, C09G4.4, C09G9.3, C09H10.9, C09H5.1,
C10A4.1, C10A4.10, C10A4.2, C10A4.4, C10A4.7, C10A4.9, C10B5.1, C10B5.3, C10C5.3, C10C6.13, C10C6.3, C10E2.1, C10E2.5, C10F3.7, C10G11.1, C10G11.10, C10G11.8, C11E4.7, C11E4.8, C11G10.1, C11G6.2, C11H1.5, C11H1.8, C11H1.9, C12D12.3,
C12D5.4, C12D8.21, C13A10.1, C13A2.10, C13A2.11, C13A2.2, C13A2.3, C13A2.7, C13A2.9, C13B4.1, C13B9.2, C13C4.6, C13C4.7, C13C4.8, C13E3.1, C13F10.6, C13G3.1, C14A11.6, C14A11.9, C14A4.13, C14A4.6, C14A4.8, C14A4.9, C14A6.12, C14A6.13,
C14A6.6, C14A6.7, C14B1.2, C14B1.3, C14B9.10, C14B9.2, C14C10.1, C14C11.1, C14C11.4, C14C6.12, C14C6.13, C14C6.2, C14C6.5, C14E2.1, C14E2.11, C14E2.4, C14E2.5, C14E2.7, C14F11.4, C14H10.2, C15A11.2, C15B12.1, C15B12.2, C15B12.3, C15B12.8,
C15B12.9, C15C6.1, C15C7.6, C15C8.4, C15C8.6, C15C8.7, C15C8.8, C15F1.1, C15F1.2, C15F1.5, C15F1.8, C15H11.1, C15H11.11, C15H7.3, C15H7.4, C15H9.11, C15H9.3, C15H9.4, C15H9.9, C16A11.10, C16A11.2, C16A11.4, C16A3.2, C16A3.5, C16A3.6,
C16C10.13, C16C10.4, C16C10.8, C16C10.9, C16C2.4, C16C4.1, C16C4.17, C16C8.11, C16C8.12, C16C8.14, C16C8.16, C16C8.20, C16C8.21, C16C8.5, C16C8.7, C16C8.9, C16D2.1, C16D2.3, C16D6.1, C16D6.3, C16D9.4, C16D9.9, C16E9.1, C16E9.2, C16H3.3,
C17A2.3, C17A2.4, C17A2.7, C17B7.10, C17B7.12, C17B7.14, C17B7.2, C17B7.3, C17B7.4, C17B7.5, C17B7.8, C17B7.9, C17C3.1, C17C3.13, C17C3.24, C17C3.6, C17C3.9, C17D12.9, C17E4.1, C17E4.10, C17E4.11, C17E4.19, C17E4.20, C17E7.12, C17E7.13,
C17E7.9, C17F3.1, C17F4.11, C17F4.12, C17F4.2, C17F4.3, C17F4.7, C17G1.2, C17G10.3, C17G10.6, C17H1.2, C17H11.1, C17H11.4, C17H11.6, C17H12.10, C17H12.11, C17H12.12, C17H12.3, C17H12.5, C17H12.8, C18A11.3, C18A11.4, C18A3.11, C18A3.7, C18B12.4,
C18B2.3, C18C4.5, C18C4.7, C18D1.2, C18D11.1, C18D11.10, C18D11.3, C18D11.6, C18D11.7, C18D11.9, C18D4.3, C18E3.1, C18E3.3, C18E9.5, C18E9.7, C18E9.8, C18E9.9, C18F10.2, C18F10.9, C18G1.1, C18G1.9, C18H2.3, C18H7.1, C18H7.12, C18H7.13,
C18H7.14, C18H7.6, C18H9.1, C23F12.3, C23F12.4, C23G10.1, C23G10.10, C23G10.11, C23G10.2, C23G10.5, C23H3.2, C23H3.5, C23H3.9, C23H4.6, C23H4.8, C23H5.15, C23H5.8, C24A11.1, C24A11.5, C24A3.1, C24A3.4, C24A3.9, C24A8.5, C24A8.6, C24B5.4,
C24D10.2, C24D10.4, C24D10.5, C24D10.9, C24G6.8, C24H10.3, C24H10.4, C24H11.1, C24H11.2, C24H12.12, C24H12.2, C24H12.4, C24H12.7, C25A1.1, C25A1.16, C25A11.1, C25A11.10, C25A11.2, C25A6.1, C25B8.8, C25D7.10, C25D7.5, C25E10.12, C25E10.13, C25E10.16,
C25F6.6, C25F9.12, C25F9.5, C25G4.7, C25H3.14, C25H3.16, C25H3.3, C25H3.8, C26B2.7, C26B9.1, C26B9.3, C26B9.5, C26B9.6, C26C6.10, C26C6.4, C26C6.6, C26C6.8, C26C6.9, C26D10.3, C26D10.4, C26D10.7, C26E1.1, C26E6.1, C26E6.12, C26F1.3,
C26G2.2, C27A12.4, C27A2.7, C27A2.8, C27A7.3, C27A7.5, C27A7.8, C27B7.6, C27B7.7, C27B7.9, C27C7.5, C27C7.7, C27D6.1, C27D6.11, C27D8.1, C27D8.2, C27D8.3, C27D9.1, C27D9.2, C27F2.4, C27F2.7, C27H6.8, C27H6.9, C28A5.1, C28A5.2,
C28A5.6, C28C12.1, C28C12.11, C28D4.5, C28F5.1, C28F5.4, C28G1.10, C28G1.2, C28G1.6, C28H8.2, C28H8.3, C28H8.5, C29A12.1, C29E4.10, C29F7.2, C29F7.3, C29F9.12, C29F9.2, C29F9.5, C29F9.6, C29F9.8, C29F9.9, C29G2.2, C29G2.3, C29H12.2,
C29H12.6, C30A5.4, C30B5.2, C30E1.2, C30E1.3, C30E1.4, C30E1.6, C30E1.7, C30F12.2, C30F12.3, C30F12.4, C30F8.3, C30G12.4, C30G12.6, C30G4.2, C30G4.4, C30G7.4, C30H6.12, C30H6.5, C30H6.8, C30H6.9, C31A11.13, C31B8.12, C31B8.16, C31B8.9,
C31C9.6, C31E10.1, C31E10.4, C31E10.5, C31G12.1, C31G12.3, C31H1.1, C31H1.2, C31H1.7, C31H2.14, C31H2.3, C31H5.6, C32B5.13, C32B5.6, C32B5.7, C32D5.11, C32D5.4, C32D5.8, C32E12.1, C32E12.4, C32E8.1, C32E8.12, C32F10.4, C32F10.8, C32H11.11,
C32H11.3, C33A12.3, C33A12.4, C33B4.2, C33B4.4, C33C12.1, C33C12.12, C33C12.4, C33D3.5, C33D9.6, C33E10.1, C33E10.10, C33E10.5, C33E10.6, C33E10.8, C33F10.1, C33F10.11, C33F10.12, C33G3.5, C33G8.13, C33H5.13, C33H5.16, C34B2.3, C34B2.4, C34B2.9,
C34B4.4, C34B7.1, C34C12.6, C34C12.7, C34C12.9, C34C6.10, C34C6.9, C34D1.4, C34D4.3, C34D4.4, C34E10.10, C34E10.9, C34E7.3, C34F11.1, C34F11.5, C34F6.1, C34F6.10, C34F6.11, C34F6.12, C34F6.5, C34F6.7, C34F6.9, C34G6.3, C34H4.1, C34H4.2,
C35A11.2, C35A11.3, C35A11.4, C35A5.10, C35A5.3, C35A5.6, C35B1.2, C35B1.8, C35B8.3, C35C5.8, C35C5.9, C35D10.1, C35D10.10, C35D10.12, C35D10.17, C35D10.3, C35D10.5, C35D10.6, C35D10.7, C35D6.3, C35E7.11, C35E7.2, C35E7.3, C35E7.9, C36B1.11,
C36B1.14, C36B7.1, C36B7.2, C36B7.3, C36B7.5, C36B7.8, C36C5.14, C36C5.15, C36C9.4, C36E6.2, C36E8.4, C37A2.8, C37A5.11, C37A5.3, C37A5.5, C37A5.6, C37A5.7, C37C3.11, C37C3.12, C37C3.9, C37E2.2, C37H5.14, C37H5.5, C38C10.3, C38C3.3,
C38C3.4, C38C5.1, C38H2.2, C39B10.1, C39B10.3, C39B10.4, C39B10.5, C39B10.7, C39B5.10, C39B5.5, C39B5.6, C39D10.11, C39D10.7, C39D10.8, C39D10.9, C39E9.8, C40A11.2, C40A11.4, C40A11.6, C40A11.8, C40C9.3, C40C9.4, C40H1.9, C40H5.2, C40H5.7,
C41D11.3, C41D11.4, C41D7.1, C41G11.1, C41G6.12, C41G6.13, C41G6.16, C41G7.15, C41G7.7, C41H7.2, C41H7.9, C42C1.12, C42C1.3, C42C1.8, C42C1.9, C42D4.13, C42D4.18, C42D8.9, C43D7.7, C43E11.12, C43E11.5, C43F9.5, C43H6.4, C44B11.1, C44B11.6,
C44B12.3, C44B12.6, C44B12.9, C44B7.5, C44B9.2, C44C1.6, C44C10.10, C44C10.15, C44C10.3, C44C10.5, C44C10.7, C44C10.9, C44E12.1, C44E4.5, C44F1.1, C44H9.6, C45B11.2, C45B11.5, C45B11.6, C45B11.8, C45B11.9, C45B2.2, C45B2.6, C45B2.8, C45E5.1,
C45G9.12, C45G9.14, C45G9.4, C45G9.8, C45G9.9, C45H4.13, C45H4.14, C45H4.18, C46A5.1, C46A5.6, C46C11.3, C46C2.5, C46C2.6, C46C2.7, C46E10.2, C46E10.9, C46F11.6, C46F4.3, C46G7.1, C46G7.2, C46G7.5, C46H11.10, C46H11.6, C46H11.7, C46H3.1,
C46H3.2, C47A10.16, C47A4.1, C47A4.3, C47B2.9, C47E12.11, C47E12.13, C47E12.9, C47E8.11, C47E8.3, C47F8.1, C47F8.5, C47F8.6, C47F8.7, C47G2.8, C48B4.12, C48B4.6, C48B4.9, C48B6.2, C48B6.4, C48B6.9, C48D5.3, C48E7.1, C48E7.7, C49A9.1,
C49A9.2, C49A9.3, C49A9.4, C49A9.5, C49A9.6, C49A9.9, C49C3.11, C49C3.20, C49C3.6, C49C3.7, C49C8.1, C49D10.7, C49F5.5, C49F8.1, C49G7.1, C49G7.6, C49G7.7, C49G9.2, C49H3.12, C49H3.16, C49H3.3, C49H3.4, C50A2.3, C50B6.1, C50B6.7,
C50C3.19, C50D2.10, C50D2.6, C50E10.1, C50E10.2, C50E3.2, C50E3.7, C50E3.9, C50F2.2, C50F2.5, C50F4.1, C50F4.16, C50F4.6, C50F4.8, C50F7.3, C50F7.9, C50H11.13, C50H2.4, C50H2.7, C51E3.6, C51E3.9, C52A11.5, C52B9.10, C52B9.4, C52B9.8,
C52D10.1, C52E2.2, C52E2.3, C52G5.2, C53A3.3, C53A5.11, C53A5.17, C53A5.9, C53B4.3, C53B7.2, C53B7.3, C53C11.1, C53C11.2, C53D5.1, C53D6.11, C53D6.7, C53H9.2, C53H9.3, C54A12.3, C54C6.11, C54C6.7, C54C8.12, C54C8.3, C54D10.10, C54D10.3,
C54D10.4, C54D10.9, C54D2.6, C54E10.11, C54E10.7, C54E4.1, C54E4.4, C54E4.5, C54F6.12, C54F6.15, C54F6.17, C54F6.3, C54F6.5, C54F6.6, C54G10.1, C54G4.2, C54G4.3, C54G4.7, C54G4.9, C54G6.2, C54G7.1, C55A1.1, C55A1.15, C55A6.10, C55A6.12,
C55A6.4, C55A6.6, C55B6.1, C55B7.11, C55B7.3, C55C3.2, C55C3.3, C55C3.4, C55C3.7, C55C3.8, C56A3.5, C56C10.11, C56E10.3, C56E6.2, C56E6.4, C56E6.7, C56E6.9, C56G2.15, C56G2.4, C56G2.5, C56G3.2, C56G7.2, caap-1, cab-1, cacn-1,
cah-4, cal-1, cal-2, cal-4, cal-6, cal-7, calu-1, cam-1, camt-1, cand-1, cank-26, capg-2, car-1, cars-1, cas-1, cas-2, casc-3, cash-1, casy-1, cat-1, cat-4, cat-6, catp-4, cav-1, cav-2,
cbd-1, cbp-1, cbp-2, cbp-3, cbs-1, cbs-2, CC8.1, CC8.2, cca-1, ccar-1, ccch-1, ccch-2, ccch-5, ccct-1, ccd-5, ccdc-12, ccdc-47, ccdc-55, ccep-135, ccep-290, ccm-2, ccpp-6, cct-1, cct-3, cct-4,
cct-6, cct-8, ccz-1, cdap-2, cdc-14, cdc-25.1, cdc-25.4, cdc-37, cdc-42, cdc-48.1, cdc-50.B, cdc-5L, cdc-73, cdd-2, cdf-1, cdf-2, cdh-10, cdh-12, cdh-3, cdh-7, cdh-8, cdk-14, cdk-9, cdka-1, cdl-1,
cdr-1, cdr-4, cdt-1, CE7X_3.1, CE7X_3.2, cebp-2, cec-1, cec-3, cec-5, cec-6, cec-8, ced-11, ced-13, ced-2, ced-3, ced-4, ced-6, ced-7, ced-8, ced-9, ceeh-1, ceeh-2, ceh-1, ceh-100, ceh-12,
ceh-13, ceh-14, ceh-16, ceh-20, ceh-22, ceh-23, ceh-27, ceh-30, ceh-34, ceh-36, ceh-37, ceh-41, ceh-44, ceh-45, ceh-48, ceh-5, ceh-53, ceh-57, ceh-6, ceh-63, ceh-7, ceh-74, ceh-75, ceh-76, ceh-79,
ceh-8, ceh-82, ceh-83, ceh-84, ceh-86, ceh-87, ceh-91, ceh-92, ceh-93, cepr-104.1, cepr-104.3, cept-1, cept-2, cerk-1, cert-1, cest-1.2, cest-10, cest-15, cest-16, cest-17, cest-2.1, cest-2.2, cest-2.3, cest-24, cest-28,
cest-29, cest-3, cest-30, cest-31, cest-32, cest-33, cest-34, cest-35.1, cest-35.2, cest-4, cest-5.1, cest-6, cest-8, cey-1, cey-2, cey-3, cfap-36, cfh-1, cfim-1, cfim-2, cfp-1, cft-1, cgef-1, cgp-1, cgt-1,
cgt-2, cgt-3, cha-1, chc-1, chch-3, chd-1, chd-3, chdp-1, che-1, che-10, che-11, che-14, che-2, che-3, chhy-1, chil-1, chil-10, chil-11, chil-12, chil-15, chil-2, chil-21, chil-22, chil-23, chil-25,
chil-26, chil-27, chil-28, chil-3, chil-4, chil-5, chil-6, chil-9, chin-1, chk-1, chkr-2, chmp-7, chn-1, cho-1, chpf-1, chpf-2, chs-1, chs-2, cht-2, cht-3, cht-4, chtb-3, chtl-1, chts-1, chup-1,
cids-1, cids-2, cil-7, cin-4, cip-2A, cisd-3.1, cisd-3.2, cit-1.2, citk-1, cka-1, cka-2, ckb-1, ckb-2, ckc-1, cki-1, ckk-1, ckr-1, ckr-2, cku-70, cla-1, clc-1, clc-10, clc-14, clc-15, clc-18,
clc-19, clc-20, clc-23, clc-24, clc-25, clc-26, clc-31, clc-32, clc-33, clc-4, clc-5, clc-7, cle-1, clec-1, clec-100, clec-101, clec-102, clec-103, clec-104, clec-105, clec-106, clec-11, clec-110, clec-112, clec-113,
clec-115, clec-116, clec-117, clec-120, clec-121, clec-124, clec-125, clec-126, clec-127, clec-128, clec-129, clec-130, clec-131, clec-133, clec-134, clec-135, clec-141, clec-143, clec-147, clec-148, clec-151, clec-153, clec-156, clec-157, clec-161,
clec-162, clec-164, clec-165, clec-166, clec-168, clec-17, clec-171, clec-176, clec-178, clec-179, clec-18, clec-182, clec-183, clec-184, clec-185, clec-186, clec-187, clec-188, clec-189, clec-19, clec-190, clec-191, clec-193, clec-194, clec-195,
clec-196, clec-197, clec-198, clec-199, clec-2, clec-20, clec-202, clec-204, clec-205, clec-208, clec-21, clec-212, clec-214, clec-215, clec-217, clec-218, clec-219, clec-221, clec-222, clec-223, clec-224, clec-226, clec-228, clec-229, clec-230,
clec-231, clec-232, clec-233, clec-238, clec-239, clec-241, clec-244, clec-246, clec-247, clec-248, clec-249, clec-251, clec-252, clec-253, clec-254, clec-255, clec-256, clec-257, clec-258, clec-259, clec-26, clec-261, clec-264, clec-265, clec-266,
clec-27, clec-28, clec-29, clec-3, clec-33, clec-34, clec-35, clec-36, clec-37, clec-38, clec-39, clec-40, clec-43, clec-47, clec-48, clec-5, clec-50, clec-51, clec-52, clec-53, clec-54, clec-56, clec-57, clec-6, clec-64,
clec-66, clec-67, clec-68, clec-7, clec-70, clec-71, clec-72, clec-73, clec-74, clec-76, clec-80, clec-83, clec-87, clec-88, clec-9, clec-95, clec-98, clh-1, clh-4, clh-5, clic-1, clik-2, clik-3, clk-1, clk-2,
cln-3.1, cln-3.3, clp-10, clp-2, clp-3, clp-4, clp-6, clpr-2, clpr-3, clpr-4, clr-1, cls-2, cls-3, clsp-1, clu-1, clx-1, cmd-1, cnc-1, cnc-10, cnc-11, cnc-2, cnc-3, cnc-4, cnc-5, cnc-6,
cnc-7, cnc-8, cnd-1, cnep-1, cng-2, cni-1, cnk-1, cnnm-4, cnnm-5, cnp-2, cnt-1, cnt-2, coa-5, coa-6, coel-1, cog-1, cogc-1, cogc-2, cogc-3, cogc-4, coh-4, col-101, col-103, col-105, col-106,
col-107, col-108, col-109, col-111, col-115, col-116, col-117, col-118, col-119, col-12, col-120, col-121, col-122, col-124, col-125, col-129, col-13, col-130, col-131, col-138, col-139, col-14, col-140, col-142, col-143,
col-147, col-148, col-149, col-150, col-151, col-152, col-153, col-154, col-156, col-157, col-164, col-165, col-167, col-168, col-17, col-173, col-174, col-176, col-178, col-179, col-181, col-182, col-183, col-184, col-185,
col-186, col-187, col-19, col-2, col-20, col-3, col-33, col-34, col-35, col-36, col-38, col-40, col-43, col-44, col-46, col-47, col-50, col-52, col-53, col-54, col-55, col-56, col-60, col-62, col-64,
col-65, col-69, col-7, col-72, col-75, col-78, col-8, col-84, col-86, col-87, col-88, col-89, col-9, col-90, col-93, col-94, col-95, col-96, col-97, col-98, comt-2, copb-1, copd-1, cope-1, copg-1,
copz-1, coq-1, coq-2, coq-5, coq-6, cor-1, cosa-1, cox-11, cox-14, cox-18, cox-19, cox-4, cox-5A, cox-5B, cox-6A, cox-6B, cox-6C, cox-7C, cpar-1, cpb-1, cpb-2, cpd-1, cpf-1, cpg-18, cpg-19,
cpg-2, cpg-24, cpg-4, cpg-7, cpg-9, cpi-1, cpl-1, cpn-2, cpna-1, cpna-4, cpr-3, cpr-5, cps-6, cpsf-1, cpsf-4, cpt-1, cpt-2, cpt-4, cpt-5, cpt-6, cpx-1, cpz-2, cra-1, crb-1, crb-3,
crh-1, cri-1, cri-2, cri-3, crmb-1, crml-1, crn-3, crn-4, crn-6, crn-7, crtc-1, csn-3, csn-5, csn-6, csnk-1, csp-2, csr-1, cst-2, ctdh-1, cTel3X.1, ctf-8, ctg-1, ctg-2, cth-1, cth-2,
ctl-1, ctl-2, ctr-9, ctsa-1.1, ctsa-1.2, ctsa-4.1, ctsa-4.2, cua-1, cubn-1, cul-1, cul-4, cul-6, cup-4, cup-5, cus-2, cut-2, cut-3, cut-4, cut-6, cutc-1, cuti-1, cutl-1, cutl-11, cutl-14, cutl-18,
cutl-21, cutl-22, cutl-23, cutl-24, cutl-25, cutl-26, cutl-27, cutl-28, cutl-29, cutl-3, cutl-4, cutl-8, cutl-9, cwc-15, cwf-19L1, cwn-1, cwn-2, cwp-4, cwp-5, cya-1, cyb-2.1, cyc-1, cyc-2.2, cyd-1, cye-1,
cyh-1, cyk-1, cyk-3, cyk-4, cyl-1, cylc-1, cyn-1, cyn-12, cyn-15, cyn-16, cyn-3, cyn-7, cyn-8, cyn-9, cyp-13A10, cyp-13A11, cyp-13A3, cyp-13A4, cyp-13A5, cyp-13A6, cyp-13A7, cyp-13B1, cyp-23A1, cyp-25A2, cyp-25A3,
cyp-29A3, cyp-31A5, cyp-32A1, cyp-33A1, cyp-33C11, cyp-33C12, cyp-33C4, cyp-33C5, cyp-33C9, cyp-33D1, cyp-33D3, cyp-33E2, cyp-33E3, cyp-34A1, cyp-34A10, cyp-34A2, cyp-34A5, cyp-34A6, cyp-34A7, cyp-34A8, cyp-34A9, cyp-35A1, cyp-35A2, cyp-35A5, cyp-35B2,
cyp-35B3, cyp-35C1, cyp-36A1, cyp-37B1, cyp-42A1, cyp-43A1, cyp-44A1, cysl-1, cysl-2, cysl-3, cytb-5.2, cyts-1, cyy-1, czw-1, D1005.2, D1005.4, D1005.6, D1007.10, D1007.3, D1007.4, D1007.8, D1007.9, D1014.4, D1022.2, D1022.3,
D1022.5, D1022.9, D1037.1, D1044.4, D1046.4, D1054.1, D1054.3, D1054.8, D1065.3, D1069.3, D1079.1, D1081.11, D1081.3, D1081.4, D1086.1, D1086.10, D1086.11, D1086.18, D1086.19, D1086.2, D1086.5, D1086.7, D2005.1, D2005.3, D2007.1,
D2007.2, D2007.3, D2021.4, D2023.3, D2023.4, D2023.6, D2030.7, D2030.8, D2045.5, D2045.7, D2045.9, D2062.13, D2062.4, D2063.1, D2092.4, D2096.12, D2096.13, D2096.7, dab-1, dac-1, dach-1, daf-10, daf-15, daf-2, daf-22,
daf-28, daf-3, daf-36, daf-38, daf-4, daf-41, daf-6, daf-7, daf-8, dagl-2, dao-4, dao-6, dap-1, dapk-1, dars-2, dat-1, daz-1, dbd-11, dbd-12, dbd-13, dbd-14, dbd-15, dbd-18, dbd-2, dbd-3,
dbd-4, dbd-8, dbl-1, dbr-1, dbt-1, dcaf-13, dcap-1, dcap-2, dcar-1, dcn-1, dcp-66, dct-1, dct-10, dct-13, dct-14, dct-18, dct-5, dct-6, dct-7, dct-8, ddb-1, ddl-1, ddl-2, ddl-3, ddn-1,
ddn-2, ddn-3, ddo-2, ddo-3, ddr-1, ddr-2, ddx-19, ddx-23, ddx-27, ddx-35, ddx-46, deb-1, dec-7, decr-1.1, decr-1.2, decr-1.3, degl-2, del-1, del-2, del-6, del-8, delm-2, depd-5, der-2, dex-1,
dgat-2, dgs-1, dgtr-1, dhc-1, dhc-3, dhcr-7, dhhc-12, dhhc-13, dhhc-14, dhhc-3, dhhc-4, dhhc-7, dhhc-8, dhod-1, dhp-2, dhps-1, dhrs-4, dhs-1, dhs-12, dhs-15, dhs-17, dhs-21, dhs-22, dhs-23, dhs-28,
dhs-30, dhs-4, dhs-5, dhs-7, dhs-8, dhs-9, dhsl-4, dib-1, did-2, dif-1, dig-1, dip-2, disl-2, div-1, djr-1.2, dkc-1, dkf-2, dlat-2, dlc-2, dlc-3, dlc-4, dlc-5, dld-1, dli-1, dlk-1,
dma-1, dmd-10, dmd-3, dmd-4, dmd-8, dmsr-1, dmsr-10, dmsr-11, dmsr-13, dmsr-15, dmsr-3, dmsr-4, dmsr-6, dmsr-7, dmsr-9, dna-2, dnbp-1, dnc-2, dnc-5, dnj-10, dnj-11, dnj-12, dnj-13, dnj-15, dnj-2,
dnj-21, dnj-22, dnj-24, dnj-25, dnj-3, dnj-4, dnj-5, dnj-7, dnj-8, dnpp-1, dnsn-1, dock-11, dod-17, dod-19, dod-20, dod-23, dod-3, dop-2, dop-6, dos-2, dos-3, dot-1.3, doxa-1, dpf-1, dpf-2,
dpf-3, dpf-5, dpf-6, dpf-7, dph-1, dph-3, dph-5, dpl-1, dpm-1, dpm-3, dpr-1, dpy-1, dpy-18, dpy-19, dpy-30, dpy-31, dpy-6, dpy-7, drag-1, drd-1, drd-10, drd-5, drd-50, drl-1, dro-1,
droe-8, dsb-1, dsb-2, dsb-3, dsbn-1, dsc-1, dsc-4, dscc-1, dsh-1, dsl-1, dsl-3, dsl-5, dsl-6, dsl-7, dss-1, duo-2, dur-1, dus-2, dxbp-1, dyci-1, dyf-13, dyf-2, dyf-3, dyf-4, dyf-6,
dyf-7, dyla-1, dylt-1, dylt-3, dyn-1, dys-1, E01A2.8, E01B7.2, E01G6.1, E01G6.2, E02A10.3, E02A10.5, E02C12.10, E02C12.11, E02C12.12, E02C12.6, E02C12.8, E02D9.1, E02H1.1, E02H1.5, E02H1.6, E02H4.2, E02H4.7, E02H4.8, E02H9.1,
E02H9.2, E02H9.4, E02H9.6, E02H9.9, E03H12.4, E03H12.5, E03H12.7, E03H12.9, E03H4.4, E04F6.10, E04F6.12, E04F6.15, E04F6.4, E04F6.6, E04F6.8, eaf-1, eak-3, eakr-2, eakr-3, ears-1, eas-1, eat-2, eat-20, eat-3, eat-4,
eat-6, ebp-3, ech-1.2, ech-2, ech-3, ech-4, ech-7, ech-9, eco-1, ecps-2, edc-3, edc-4, edg-1, EEED8.13, EEED8.15, EEED8.18, EEED8.2, EEED8.3, EEED8.4, eef-1B.1, eef-1B.2, eef-1G, eef-2, efa-6, efhd-1,
efk-1, efl-3, efn-4, efr-3, eftu-2, egal-1, EGAP1.1, EGAP2.1, EGAP2.2, EGAP4.1, EGAP5.1, egas-1, egas-2, egas-3, egas-4, egc-1, egg-1, egg-4, egg-5, egg-6, egl-10, egl-13, egl-17, egl-18, egl-20,
egl-21, egl-23, egl-3, egl-30, egl-36, egl-38, egl-43, egl-44, egl-47, egl-6, egl-8, ego-1, egrh-1, egrh-2, ehn-3, ehs-1, eif-2A, eif-2alpha, eif-2Balpha, eif-2Bbeta, eif-2Bdelta, eif-2Bepsilon, eif-2beta, eif-2D, eif-2gamma,
eif-3.B, eif-3.C, eif-3.E, eif-3.F, eif-3.G, eif-3.H, eif-4A3, ekl-1, ekl-6, elc-1, elf-1, ell-1, elo-1, elo-3, elo-5, elo-6, elo-8, elpc-2, elt-1, elt-2, elt-3, elt-4, emb-30, emb-8, emc-2,
emc-5, eme-1, emg-1, emr-1, emre-1, end-1, end-3, endu-2, enpl-1, enpp-1, enri-1, ensh-1, ent-1, ent-2, ent-4, ent-6, enu-3.6, epc-1, epg-3, epg-6, epg-7, epg-9, ephx-1, epic-1, eps-8,
erd-2.2, erfa-3, erh-1, eri-1, eri-12, eri-3, eri-6, erl-1, ero-1, erp-44.1, erp-44.2, erp-44.3, esyt-2, etfm-1, etr-1, ets-10, ets-4, ets-5, ets-6, eva-1, evl-14, evl-20, exc-1, exc-12, exc-13,
exc-5, exc-6, exh-1, exl-1, exoc-7, exos-1, exos-2, exos-4.1, exos-4.2, exos-7, exp-1, exp-2, eya-1, E_BE45912.2, F01D5.2, F01D5.3, F01D5.8, F01E11.17, F01E11.3, F01F1.14, F01F1.3, F01G10.4, F01G10.9, F01G12.18, F01G12.6,
F01G4.4, F02A9.1, F02C12.1, F02C12.2, F02C12.3, F02C9.1, F02C9.2, F02D10.6, F02D8.1, F02D8.4, F02E8.4, F02E9.1, F02E9.10, F02E9.7, F02H6.2, F02H6.3, F02H6.4, F02H6.6, F02H6.7, F02H6.71, F07A11.5, F07B10.7, F07B7.8, F07C3.16, F07C3.3,
F07C3.9, F07C6.3, F07C6.6, F07E5.5, F07E5.7, F07E5.8, F07F6.2, F07F6.7, F07G11.1, F07G11.2, F07G6.2, F07G6.3, F07G6.9, F07H5.10, F07H5.13, F08A8.5, F08B4.3, F08D12.12, F08D12.3, F08D12.4, F08D12.7, F08F1.4, F08F3.6, F08F8.7, F08G12.11,
F08G12.3, F08G2.4, F08G2.7, F08G2.8, F08G5.3, F09B12.5, F09B9.4, F09B9.5, F09C11.1, F09C6.10, F09C6.13, F09C6.16, F09C8.1, F09C8.2, F09D12.2, F09E10.1, F09E10.5, F09E10.6, F09E5.11, F09E5.12, F09E5.3, F09E5.7, F09E5.8, F09F7.5, F09F7.6
